GO term: inner dense plaque of desmosome
Species: Rattus norvegicus
Database: Gene Ontology annotations
Description: The desmosomal part containing the C-termini of desmoplakins which interact with the keratin intermediate filaments, serving to tether the intermediate filaments to the plasma membrane.
Identifier: GO:0090637
Parent terms: is a cellular anatomical structure; part of desmosome
Aspect: cellular component
Evidence codes: ISS sequence or structural similarity

Genes annotated directly (1):
- Vcl (vinculin): located in, ISS
